# nisoldipine

Organism: Homo sapiens
Source: DSigDB
Evidence: PubChem bioassay activity

Targets (27):
- ABHD5 (abhydrolase domain containing 5, lysophosphatidic acid acyltransferase)
- AHR (aryl hydrocarbon receptor): AhR Potency (uM) 3.85708 uM; Potency 9.4392 uM
- AR (androgen receptor): Potency 16.9301 uM; Ratio Potency (uM) 19.7391 uM; AR Potency (uM) 29.8493 uM; Potency 29.8493 uM
- CBX1 (chromobox 1): Potency 15.8489 uM
- CFTR (CF transmembrane conductance regulator)
- CYP19A1 (cytochrome P450 family 19 subfamily A member 1): Potency 33.4915 uM; Potency 61.1306 uM
- EHMT2 (euchromatic histone lysine methyltransferase 2): Potency 11.2202 uM
- ESR1 (estrogen receptor 1): Ratio Potency (uM) 24.5412 uM; Potency 54.941 uM
- GMNN (geminin DNA replication inhibitor): Potency 26.6086 uM
- HNF4A (hepatocyte nuclear factor 4 alpha)
- HSPB1 (heat shock protein family B (small) member 1): Ratio Potency (uM) 24.5412 uM
- IDH1 (isocitrate dehydrogenase (NADP(+)) 1): Potency 16.3601 uM
- IL1B (interleukin 1 beta)
- KCNH2 (potassium voltage-gated channel subfamily H member 2)
- KCNQ1 (potassium voltage-gated channel subfamily Q member 1)
- MDM2 (MDM2 proto-oncogene)
- MDM4 (MDM4 regulator of p53)
- MLLT3 (MLLT3 super elongation complex subunit): AC50_uM 17.98 uM
- MRGPRX1 (MAS related GPR family member X1)
- NFE2L2 (NFE2 like bZIP transcription factor 2): Potency 16.3601 uM; Potency 23.7083 uM
- NR3C1 (nuclear receptor subfamily 3 group C member 1): Potency 24.5412 uM
- PLIN5 (perilipin 5)
- PLK1 (polo like kinase 1): Potency 18.8876 uM
- PRMT1 (protein arginine methyltransferase 1)
- SMAD3 (SMAD family member 3): Potency 17.7828 uM
- TDP1 (tyrosyl-DNA phosphodiesterase 1): Potency 5.1735 uM; Potency 6.5131 uM; Potency 8.4144 uM
- VDR (vitamin D receptor): Potency 5.6234 uM; Potency 8.9125 uM; Potency 14.1254 uM
